microRNA set: PET100
Species: Homo sapiens
Database: miEAA, NPInter mature

microRNAs (3):
hsa-miR-330-3p, hsa-miR-371a-3p, hsa-miR-489-3p
